RIBC1 (Homo sapiens): relations recorded in curated interaction databases

RIBC1 interacts with ATP6V0D2 (IntAct/BioGRID) [PMID 32296183]; BICD1 (BioGRID) [PMID 28718761]; BORCS6 (IntAct/BioGRID) [PMID 32296183]; BPIFA1 (BioGRID) [PMID 33961781]; BPIFB1 (BioGRID) [PMID 33961781]; BTG3 (IntAct/BioGRID) [PMID 28514442, 33961781]; CCNC (IntAct/BioGRID) [PMID 32296183]; CNOT1 (IntAct/BioGRID) [PMID 28514442, 33961781]; CNOT10 (IntAct/BioGRID) [PMID 28514442, 33961781]; CNOT11 (IntAct/BioGRID) [PMID 28514442, 33961781]; CNOT2 (IntAct/BioGRID) [PMID 28514442, 29395067, 33961781]; CNOT3 (IntAct/BioGRID) [PMID 28514442, 33961781]; CNOT6 (IntAct/BioGRID) [PMID 28514442, 33961781]; CNOT6L (IntAct/BioGRID) [PMID 28514442, 33961781]; CNOT7 (IntAct/BioGRID) [PMID 28514442, 33961781]; CNOT8 (IntAct/BioGRID) [PMID 28514442, 33961781]; CNOT9 (IntAct/BioGRID) [PMID 28514442, 33961781]; DISC1 (IntAct/BioGRID) [PMID 28514442, 33961781]; DMBT1 (BioGRID) [PMID 33961781]; EMILIN1 (IntAct/BioGRID) [PMID 25416956, 32296183]; FHL2 (IntAct/BioGRID) [PMID 28514442, 33961781]; GOLGA2 (IntAct/BioGRID) [PMID 25416956]; GPSM1 (IntAct/BioGRID) [PMID 32296183]; HSF2BP (IntAct/BioGRID) [PMID 32296183]; IGLL5 (BioGRID) [PMID 33961781].
RIBC1 interacts with JCHAIN (BioGRID) [PMID 33961781]; KRT15 (IntAct/BioGRID) [PMID 25416956]; KRT31 (IntAct/BioGRID) [PMID 25416956, 32296183]; KRT36 (IntAct/BioGRID) [PMID 32296183]; LDOC1 (IntAct/BioGRID) [PMID 32296183]; LTF (BioGRID) [PMID 33961781]; LYZ (BioGRID) [PMID 33961781]; MEX3B (BioGRID) [PMID 29395067]; MISP (IntAct/BioGRID) [PMID 32296183]; MKRN3 (IntAct/BioGRID) [PMID 32296183]; MPPED2 (IntAct/BioGRID) [PMID 32296183]; MUC5AC (BioGRID) [PMID 33961781]; NUMA1 (IntAct/BioGRID) [PMID 30021884]; OBI1 (BioGRID) [PMID 33961781]; OIP5 (IntAct/BioGRID) [PMID 32296183]; PFDN5 (IntAct/BioGRID) [PMID 32296183]; PIGR (BioGRID) [PMID 33961781]; PPIA (BioGRID) [PMID 33961781]; PPIB (BioGRID) [PMID 33961781]; PSMD10 (BioGRID) [PMID 33961781]; RINT1 (IntAct/BioGRID) [PMID 25416956, 31515488, 32296183]; S100A6 (BioGRID) [PMID 33961781]; SCGB1D2 (BioGRID) [PMID 33961781]; TBC1D21 (IntAct/BioGRID) [PMID 32296183]; TEX11 (IntAct/BioGRID) [PMID 25416956].
RIBC1 interacts with TLE5 (IntAct/BioGRID) [PMID 32296183]; TNKS1BP1 (IntAct/BioGRID) [PMID 28514442, 33961781]; TOB2 (IntAct/BioGRID) [PMID 28514442, 33961781]; TOX2 (IntAct/BioGRID) [PMID 32296183]; TRIM23 (IntAct/BioGRID) [PMID 32296183]; TRIM27 (IntAct/BioGRID) [PMID 25416956]; USHBP1 (IntAct/BioGRID) [PMID 32296183]; VPS37C (IntAct/BioGRID) [PMID 32296183]; XRCC1 (BioGRID) [PMID 33961781]; ZFP36 (BioGRID) [PMID 29395067]; ZG16B (BioGRID) [PMID 33961781].